Organism: Homo sapiens
Source: Probes & Drugs

Targets (4):
- ATIC (5-aminoimidazole-4-carboxamide ribonucleotide formyltransferase/IMP cyclohydrolase): biochemical pActivity 5.39
- CYP2C19 (cytochrome P450 family 2 subfamily C member 19): biochemical pActivity 5.5
- CYP2C9 (cytochrome P450 family 2 subfamily C member 9): biochemical pActivity 5.1
- HSD17B10 (hydroxysteroid 17-beta dehydrogenase 10): biochemical pActivity 5.6

Compound: NSC-37173
